ZNF423 (zinc finger protein 423)
Homo sapiens, ChEA3, GTEx co-expression library

Content: the 300 genes whose expression follows the factor's most closely across GTEx samples

Co-expressed genes (300):
UBE2D4, AMOT, DOK5, ZNF853, CACNA2D1, SHISA4, FBXL17, FXYD1, ST3GAL3, PPP3CB, C22orf39, MN1, CNTFR, ZNF358, RYR3, CIPC, FEZ2, SSPN, ACYP2, RTN2, SNTA1, CEP68, CAP2, ZBTB47, PKIA,
FNDC5, PHKG1, NXPE3, ADCY2, SRSF9, EPM2A, NUP50, DUSP26, SCN4A, PYGM, NIPSNAP2, PPP1R1A, PLA2G4C, PRKN, TARS3, SUCLA2, BIN1, RASA4, MAPK12, AKTIP, LINC01563, ZYG11B, LRRC20, DIS3L, NFIX,
SH3BGR, ERP29, HSPB6, NT5C1A, RASA4B, CASQ1, HINT3, TMEM38A, NGRN, JPH1, SYPL2, CD99L2, SOBP, ANKRD13A, CHFR, CACNB1, DNAAF9, PYGO1, TRDN, PRSS56, BTBD1, ZNF32, MYOZ1, ASB12, CFL2,
PCNX3, NADSYN1, TRIM72, KCNA7, SMARCD3, LMAN2, SLC8A3, AK1, HCFC1R1, CAPZA1, ANO5, CAV3, NOS1, NIPSNAP3B, IL17D, LINC02308, MYL1, PSD4, SLC50A1, SNRNP27, SCN1B, FKBP3, CACNA1S, ATP1A2, MYOT,
MYOZ3, KLHL33, ZNF25, SLC25A12, PLPP7, SGCB, SEMA6C, ANKRD39, TMOD4, DUSP29, RNPEP, ENO3, ASB2, UBR3, PTGES3L, ANKRD23, SCHIP1, OSBPL1A, SLC35A2, SELENOW, MTLN, CKM, ACTA1, CAND2, CMTM6,
CAPN3, MIR1-1HG, SRPK3, CACNG6, TNNI1, ZDHHC12, RAB12, MYL11, TAF12-DT, PFKM, DGCR6, VAMP8, PTBP3, LYRM7, SIRT7, ADSS1, PITX3, HSPB2, LBX1, SYNPO, JSRP1, MAPK13, AGL, TNNT1, YIPF7,
PROB1, RAPSN, SLN, LINC01372, TNNI2, ATP2A1, MYBPC2, KBTBD12, KIF1B, RXRG, PRKAG3, TNNT3, CDK12, ZNF700, ADPGK, TRADD, RPL3L, AKAP6, TTC7B, MNAT1, ZSCAN16-AS1, ASB10, PDLIM3, EEF1A2, POPDC3,
SUDS3, ATF6B, PKNOX2, YDJC, ZNF217, SCAMP2, MYLK2, KCNJ11, MEF2C, IDI2, AP5Z1, MYL6B, RYR1, CASP2, DCAF6, FHL1, CYP2R1, ISCA1, PGM1, EML4, TGFB2-AS1, RBM24, RABEP1, BRMS1L, MYPN,
FEM1A, PRR14L, SGCA, STAC3, ART1, PGBD2, P2RX6, NUDT3, PDK2, SNRNP25, DPF3, AMPD1, IRAK4, MYADML2, DENND2D, RAB8A, HDAC1, SMTNL2, CACNG1, FZD9, NEK8, FHL3, RAD23A, MYORG, ABRACL,
MED8, SOX9-AS1, RER1, EGFLAM, SPTB, PAIP1, ZFYVE9, DUSP13B, FAM78B, CUL5, PDE4DIP, APH1A, HEY1, CUTC, STK16, C10orf71, CCDC127, OBSCN, MOGS, PPP1R3F, EIF6, PHKA1, COASY, APOBEC2, PPP4C,
MRAS, NFU1, OPTN, PLCD4, CLIC1, ATPAF1, ATP11B, PINK1, ARPC3, ARFGEF1, LINC00515, VHRT, NBEAL2, TUT7, LMOD3, CLCN1, F11R, CAVIN4, ZFHX4-AS1, MAFA, CNOT4, PRELID1, CLCN4, SLC31A1, TNNC2,
STK25, IGDCC4, SMIM8, EYA4, PGPEP1L, ATP1B4, HNRNPF, FBP2, SIX1, USP13, TRIM14, LGALS8, STAU2, SYNC, MRPL23-AS1, WBP4, WWP1, POLR2M, PTBP1, TTL, CA3, MSS51, LRRC39, NDUFS4, ACTN3
